Gene set: synganglion
Species: Homo sapiens
Database: Harmonizome dataset TISSUES Text-mining Tissue Protein Expression Evidence Scores
Description: The synganglion constitutes the entire central nervous of the tick. There is no separate brain or ventral nerve chord. The synganglion is located in the midventral region of the body immediately posterior to the genital pore in adults or the location where the genital pore will form in immature specimens. The synganglion is a small white organ approximately 0.5 mm wide by 0.4 - 0.5 mm long. The esophagus penetrates through the synganglion, entering more or less from the anterior ventral side and emerging near theposterior dorsal side of the organ. (BRENDA Tissue and Enzyme Source Ontology, BTO_0001871)
Set type: tissue
Association: protein-tissue associations from automated text-mining of biomedical literature
Measurement: association by text-mining

Genes (21):
NPS SRM RGMB AQP9 STXBP1 FXYD5 PCLAF ACHE VCP CALCR SLC6A2 GNRHR MSH6 HPGDS INS LAP3 CHRNA4 GSTA3 GSTA4 GSTA2 GSTA1
